Organism: Homo sapiens
Source: Harmonizome dataset GeneRIF Biological Term Annotations
Set type: biological term
Association: gene-biological term associations from literature-supported statements describing functions of genes
Measurement: association by literature curation

Genes (11):
- ADIPOQ (adiponectin, C1Q and collagen domain containing)
- APOE (apolipoprotein E)
- CCL2 (C-C motif chemokine ligand 2)
- CD163 (CD163 molecule)
- CYBB (cytochrome b-245 beta chain)
- IGF2R (insulin like growth factor 2 receptor)
- IKBKB (inhibitor of nuclear factor kappa B kinase subunit beta)
- MMP9 (matrix metallopeptidase 9)
- PLA2G2A (phospholipase A2 group IIA)
- SIRT1 (sirtuin 1)
- STAT1 (signal transducer and activator of transcription 1)

Gene set: macrophagespecific
